Phenotype: synaptic vesicle recycling via endosome
Species: Danio rerio
Database: ZFIN single-gene phenotypes, by affected structure or process
Description: Synaptic vesicle recycling where vesicles endocytosed via clathrin-coated pits re-acidify and refill with neurotransmitters after passing through an endosomal intermediate.
Identifier: GO:0036466
Synonyms: recycling endosome localization within postsynapse
Parent terms: is a synaptic vesicle recycling; is a intracellular transport; part of synaptic vesicle endosomal processing
Aspect: biological process

Genes whose perturbation gives this phenotype (1):
- clrn1 (clarin 1): (disrupted) AB + MO1-clrn1 + MO2-clrn1 + MO3-clrn1 ZDB-PUB-141105-6
